congenital fibrosis of the extraocular muscles 2
Homo sapiens, Rat Genome Database disease ontology annotations

A congenital fibrosis of the extraocular muscles that is characterized by bilateral ptosis and restrictive ophthalmoplegia with the globes fixed in extreme abduction (exotropia) and that has material basis in homozygous mutation in the ARIX gene on chromosome 11q13.

Identifier: DOID:0081016
Synonyms: CFEOM2; congenital fibrosis of extraocular muscles 2; FEOM2 LOCUS
Parent terms: is a autosomal recessive disease; is a ptosis; is a congenital fibrosis of the extraocular muscles; is a Hereditary Eye Diseases
Evidence codes: EXP inferred from experiment; IAGP association of genotype and phenotype

Genes annotated directly (1):
- PHOX2A (paired like homeobox 2A): EXP from CTD; IAGP from ClinVar; IAGP from OMIM; 1 more
